Organism: Drosophila melanogaster
Source: FlyEnrichr library GO Biological Process 2018
Set type: genes annotated to a Gene Ontology biological process

Genes (10):
Dcr-1, Fen1, Tengl1, Tengl3, Tengl2, DNaseII, EndoG, Tengl4, Drep4, Dcr-2

Set: apoptotic DNA fragmentation (GO:0006309)
